Disease: cystinosis
Species: Xenopus laevis
Database: Alliance of Genome Resources disease annotations
Description: A lysosomal storage disease characterized by the abnormal accumulation of cystine in the lysosomes. It follows an autosomal recessive inheritance pattern and that has material basis in mutations in the CTNS gene, located on chromosome 17.
Identifier: DOID:1064
Synonyms: CTNS; cystine diatheses; Cystine Diathesis; Cystine Disease; cystine diseases; Cystine Storage Disease
Parent terms: is a autosomal recessive disease; is a lysosomal storage disease
Evidence codes: IEA electronic annotation

Associated genes (1):
- ctns.L (cystinosin, lysosomal cystine transporter L homeolog): implicated via orthology, IEA based on CTNS (Hsa)
